mating pheromone activity
Candida tropicalis MYA-3404, Gene Ontology annotations

The activity of binding to and activating specific cell surface receptors, thereby inducing a behavioral or physiological response(s) from a responding organism or cell that leads to the transfer or union of genetic material between organisms or cells. The mating pheromone can either be retained on the cell surface or secreted.

Identifier: GO:0000772
Parent terms: is a pheromone activity
Aspect: molecular function
Evidence codes: IEA electronic annotation

Genes annotated directly (2):
- MFALPHA (mating pheromone alpha): enables, IEA
- CTRG_05299 (uncharacterized protein): enables, IEA
